Organism: Caenorhabditis elegans
Source: Alliance of Genome Resources disease annotations
Evidence codes: IEA electronic annotation; IMP mutant phenotype

Associated genes (20):
- cah-3 (Putative carbonic anhydrase 3): marker via orthology, IEA based on CA2 (Hsa)
- cah-5 (Putative carbonic anhydrase 5): marker via orthology, IEA based on CA12 (Hsa), CA2 (Hsa), CA9 (Hsa)
- cah-6 (Carbonic anhydrase): marker via orthology, IEA based on CA2 (Hsa)
- daf-1 (Cell surface receptor daf-1): implicated via orthology, IEA based on TGFBR1 (Hsa)
- daf-4 (Cell surface receptor daf-4;Serine/threonine-protein kinase receptor;receptor protein serine/threonine kinase): implicated via orthology, IEA based on ACVR2A (Hsa), TGFBR2 (Hsa)
- efl-1 (E2F/DP family winged-helix DNA-binding domain-containing protein): implicated via orthology, IEA based on E2F4 (Hsa)
- gst-10 (Glutathione S-transferase P 10;glutathione transferase): implicated via orthology, IEA based on GSTM1 (Hsa)
- gst-23 (Glutathione S-transferase): implicated via orthology, IEA based on GSTM1 (Hsa)
- hlh-2 (Helix-loop-helix protein hlh-2): implicated via orthology, IEA based on TCF4 (Hsa)
- let-60 (Ras protein let-60): implicated via orthology, IEA based on KRAS (Hsa)
- mlh-1 (DNA mismatch repair protein S5 domain-containing protein): implicated via orthology, IEA based on MLH1 (Hsa), MLH1 (Sce), Mlh1 (Mmu)
- mre-11 (Double-strand break repair protein mre-11): implicated via orthology, IEA based on MRE11 (Hsa)
- msh-2 (DNA mismatch repair proteins mutS family domain-containing protein): implicated via orthology, IEA based on MSH2 (Hsa); IEA based on MSH2 (Hsa), MSH2 (Sce), Msh2 (Mmu)
- msh-6 (DNA mismatch repair protein): implicated via orthology, IEA based on MSH6 (Hsa) | implicated, IMP PMID:12072462
- oct-2 (Major facilitator superfamily (MFS) profile domain-containing protein): implicated via orthology, IEA based on SLC22A9 (Hsa)
- pms-2 (Mismatch repair endonuclease PMS2): implicated via orthology, IEA based on PMS2 (Hsa)
- rnst-2 (Ribonuclease T2 protein rnst-2): implicated via orthology, IEA based on RNASET2 (Hsa)
- sma-2 (Dwarfin sma-2;MH2 domain-containing protein): implicated via orthology, IEA based on SMAD2 (Hsa), SMAD3 (Hsa)
- sma-4 (Dwarfin sma-4;MH2 domain-containing protein): implicated via orthology, IEA based on SMAD4 (Hsa)
- sma-6 (Serine/threonine-protein kinase receptor sma-6): implicated via orthology, IEA based on TGFBR1 (Hsa)

Disease: Lynch syndrome
A syndrome that is characterized by an increased risk for colon cancer and cancers of the endometrium, ovary, stomach, small intestine, hepatobiliary tract, urinary tract, brain, and skin and has material basis in mutation of mismatch repair genes that increases the risk of many types of cancers.
Identifier: DOID:3883
Synonyms: APC-mutation negative familial colorectal cancer; familial nonpolyposis colon cancer; hereditary defective mismatch repair syndrome; hereditary non-polyposis colon cancer; hereditary nonpolyposis colon cancer; Hereditary non-polyposis colon cancer syndrome
Parent terms: is a autosomal dominant disease; is a Hereditary Neoplastic Syndromes; is a Colorectal Neoplasms; is a DNA Repair-Deficiency Disorders
Child terms with annotated genes: hereditary nonpolyposis colorectal cancer type 8 (1); Lynch syndrome 1 (1); hereditary nonpolyposis colorectal cancer type 5 (1); hereditary nonpolyposis colorectal cancer type 6 (1); hereditary nonpolyposis colorectal cancer type 2 (2); hereditary nonpolyposis colorectal cancer type 4 (1)
